Set: Cellular response to heat stress
Species: Homo sapiens
Database: Harmonizome dataset Reactome Pathways 2024
Link: https://reactome.org/PathwayBrowser/#/R-HSA-3371556
Set type: pathway
Association: protein-pathway associations from curated pathways
Measurement: association by literature curation

Genes (99):
- AAAS (aladin WD repeat nucleoporin)
- AKT1S1 (AKT1 substrate 1)
- ATM (ATM serine/threonine kinase)
- ATR (ATR checkpoint kinase)
- BAG1 (BAG cochaperone 1)
- BAG2 (BAG cochaperone 2)
- BAG3 (BAG cochaperone 3)
- BAG4 (BAG cochaperone 4)
- BAG5 (BAG cochaperone 5)
- CAMK2A (calcium/calmodulin dependent protein kinase II alpha)
- CAMK2B (calcium/calmodulin dependent protein kinase II beta)
- CAMK2D (calcium/calmodulin dependent protein kinase II delta)
- CAMK2G (calcium/calmodulin dependent protein kinase II gamma)
- CCAR2 (cell cycle and apoptosis regulator 2)
- COL4A6 (collagen type IV alpha 6 chain)
- CREBBP (CREB binding lysine acetyltransferase)
- CRYAB (crystallin alpha B)
- CRYBA4 (crystallin beta A4)
- DEDD2 (death effector domain containing 2)
- DNAJB1 (DnaJ heat shock protein family (Hsp40) member B1)
- DNAJB6 (DnaJ heat shock protein family (Hsp40) member B6)
- DNAJC2 (DnaJ heat shock protein family (Hsp40) member C2)
- DNAJC7 (DnaJ heat shock protein family (Hsp40) member C7)
- EEF1A1 (eukaryotic translation elongation factor 1 alpha 1)
- EP300 (EP300 lysine acetyltransferase)
- FKBP4 (FKBP prolyl isomerase 4)
- GML (glycosylphosphatidylinositol anchored molecule like)
- GSK3B (glycogen synthase kinase 3 beta)
- HDAC6 (histone deacetylase 6)
- HIKESHI (heat shock protein nuclear import factor hikeshi)
- HSBP1 (heat shock factor binding protein 1)
- HSF1 (heat shock transcription factor 1)
- HSP90AA1 (heat shock protein 90 alpha family class A member 1)
- HSP90AB1 (heat shock protein 90 alpha family class B member 1)
- HSPA12A (heat shock protein family A (Hsp70) member 12A)
- HSPA12B (heat shock protein family A (Hsp70) member 12B)
- HSPA13 (heat shock protein family A (Hsp70) member 13)
- HSPA14 (heat shock protein family A (Hsp70) member 14)
- HSPA1A (heat shock protein family A (Hsp70) member 1A)
- HSPA1B (heat shock protein family A (Hsp70) member 1B)
- HSPA1L (heat shock protein family A (Hsp70) member 1 like)
- HSPA2 (heat shock protein family A (Hsp70) member 2)
- HSPA4 (heat shock protein family A (Hsp70) member 4)
- HSPA4L (heat shock protein family A (Hsp70) member 4 like)
- HSPA5 (heat shock protein family A (Hsp70) member 5)
- HSPA6 (heat shock protein family A (Hsp70) member 6)
- HSPA8 (heat shock protein family A (Hsp70) member 8)
- HSPA9 (heat shock protein family A (Hsp70) member 9)
- HSPB8 (heat shock protein family B (small) member 8)
- HSPH1 (heat shock protein family H (Hsp110) member 1)
- MAPK1 (mitogen-activated protein kinase 1)
- MAPK3 (mitogen-activated protein kinase 3)
- MAPKAPK2 (MAPK activated protein kinase 2)
- MLST8 (MTOR associated protein MLST8)
- MRPL18 (mitochondrial ribosomal protein L18)
- MTOR (mechanistic target of rapamycin kinase)
- NDC1 (NDC1 transmembrane nucleoporin)
- NUP107 (nucleoporin 107)
- NUP133 (nucleoporin 133)
- NUP153 (nucleoporin 153)
- NUP155 (nucleoporin 155)
- NUP160 (nucleoporin 160)
- NUP188 (nucleoporin 188)
- NUP205 (nucleoporin 205)
- NUP210 (nucleoporin 210)
- NUP214 (nucleoporin 214)
- NUP35 (nucleoporin 35)
- NUP37 (nucleoporin 37)
- NUP42 (nucleoporin 42)
- NUP43 (nucleoporin 43)
- NUP50 (nucleoporin 50)
- NUP54 (nucleoporin 54)
- NUP58 (nucleoporin 58)
- NUP62 (nucleoporin 62)
- NUP85 (nucleoporin 85)
- NUP88 (nucleoporin 88)
- NUP93 (nucleoporin 93)
- NUP98 (nucleoporin 98 and 96 precursor)
- POM121 (POM121 transmembrane nucleoporin)
- POM121C (POM121 transmembrane nucleoporin C)
- PTGES3 (prostaglandin E synthase 3)
- RAE1 (ribonucleic acid export 1)
- RANBP2 (RAN binding protein 2)
- RLN1 (relaxin 1)
- RPA1 (replication protein A1)
- RPA2 (replication protein A2)
- RPA3 (replication protein A3)
- RPS19BP1 (ribosomal protein S19 binding protein 1)
- RPTOR (regulatory associated protein of MTOR complex 1)
- SEC13 (SEC13 homolog, nuclear pore and COPII component)
- SEH1L (SEH1 like nucleoporin)
- SERPINH1 (serpin family H member 1)
- SIRT1 (sirtuin 1)
- ST13 (ST13 Hsp70 interacting protein)
- TNFRSF21 (TNF receptor superfamily member 21)
- TPR (translocated promoter region, nuclear basket protein)
- UBB (ubiquitin B)
- VCP (valosin containing protein)
- YWHAE (tyrosine 3-monooxygenase/tryptophan 5-monooxygenase activation protein epsilon)
